Schwalie Et al.Nature.G1 Adipose Tissue Mouse
Mus musculus, Enrichr library CellMarker 2024

Set type: marker genes of a cell type
Resource: http://bio-bigdata.hrbmu.edu.cn/CellMarker/

Genes (189):
Ace Ackr2 Adam33 Adamts5 Adamtsl4 Add3 Ahnak Ahnak2 Aif1l Akr1b1 Aldh1a3 Anpep Antxr1 Antxr2 Apod Arhgef28 Arl4d Aspn B2m Basp1 Bdh2 Bmp1 C3 Cadm3 Calml4
Camk2n1 Capn5 Ccn3 Cd55 Chkb Chrdl1 Clec3b Cltb Col14a1 Cox7a2l Cpne8 Creb5 Csrp2 Ctsl Cyb5a Dact1 Daglb Dbp Ddah2 Ddr2 Dpep1 Dpp4 Dpt Ebf1 Ebf2
Ecm1 Ecscr Edem2 Edn1 Efemp1 Emilin2 Emp3 Engase Nbl1 Esr1 Fau Fbln1 Fbln5 Fgfr1 Fgl2 Fhl1 Fn1 Fndc1 Foxp1 Fstl1 Fyn Galnt14 Galnt16 Gap43 Gas7
Gfpt2 Glt8d2 Glul Gpc3 Gpc6 Grb10 Gstm1 Gstt1 Heg1 Hs3st1 Igfbp5 Il13ra1 Islr Islr2 Itga11 Itm2b Jpt1 Klf3 Klf4 Lamp1 Limch1 Lims2 Lrrn4cl Lsp1 Ltbp1
Lurap1l Marcks Medag Metrnl Mfap5 Mgll Mmp2 Mustn1 Nenf Nfix Nid1 Nova1 Nox4 Nptn Olfml2b Opcml Pam Pamr1 Pcdh20 Pcolce2 Pcsk6 Pde8a Pdpn Pi16 Plat
Plce1 Plpp3 Plxdc2 Prelp Prkca Procr Prrx1 Prss23 Ptgis Pmp22 Tns1 Qpct Rac1 Ralbp1 Rap1b Rarres2 Rbpj Rcan2 Rpl13a Rpl18a Rpl22 Rpl34 Rpl35a Rps11 Rps14
Rps15 Rps27 Rps4x Rras S100a11 Sbsn Scara3 Scara5 Sema3b Sema3c Serping1 Sfrp2 Sfrp4 Slc43a3 Slc4a4 Smim14 Smpd3 Smpdl3a Sord Sptbn1 Steap3 Stxbp6 Sulf1 Tapbp Tek
Timp2 Tle5 Tmem100 Tnxb Tshz2 Uap1 Uchl1 Ugdh Ugp2 Use1 Wnt2 Zbtb16 Zfp36l1 Zyx
